macrocephaly-intellectual disability-neurodevelopmental disorder-small thorax syndrome
Homo sapiens, GenCC gene-disease validity submissions

Identifier: MONDO:0014716

Genes (1):
- MTOR (mechanistic target of rapamycin kinase): definitive (autosomal dominant, Illumina) PMID:25851998 PMID:26542245; strong (autosomal dominant, Labcorp Genetics (formerly Invitae)) PMID:25851998 PMID:26542245; supportive (autosomal dominant, Orphanet) PMID:25851998 PMID:26542245; definitive (autosomal dominant, G2P) PMID:23934111 PMID:28892148
